Organism: Homo sapiens
Source: DISEASES (Jensen lab), knowledge channel; confidence from 1 to 5

Genes annotated directly (6):
- KRT1 (keratin 1): confidence 3, AmyCo | confidence 4, AmyCo
- ACTG1 (actin gamma 1): confidence 2, AmyCo
- LGALS7 (galectin 7): confidence 2, AmyCo
- KRT5 (keratin 5): confidence 3, AmyCo | confidence 4, AmyCo
- ACTB (actin beta): confidence 2, AmyCo
- KRT14 (keratin 14): confidence 3, AmyCo | confidence 4, AmyCo

Genes annotated directly: confidence 4, UniProtKB-KW (261):
TPR, BANP, LYN, FOS, PBX1, RARB, DOCK4, SETD2, GMPS, RHOA, SSX1, PICALM, AXIN1, SACK1D, PATZ1, AXL, TXNIP, MLH1, TCHP, CEACAM6, SPI1, SSX2B, RBMX, PCM1, RBM15,
TAL2, XBP1, TAL1, NSD1, SEC31A, EVI2B, TFG, LMO2, TCL1B, DCC, WNT3, LIMD1, CEACAM5, JAZF1, PRKCD, PDCD4, REL, DCUN1D1, TRIM24, JUN, TRIM27, MTCP1, MLLT11, FER, PLAG1,
GAS7, SACK1B, NCKIPSD, TCTA, ETS2, SRC, MERTK, MRTFA, RUFY3, SIRT6, PAX3, BTG1, AGAP2, TRIM37, HOPX, PAF1, CDKN1B, FOXO3, WNT1, EVI2A, BUB1B, PAX7, PDGFD, YAP1, HOXA9,
FSTL3, NCOA1, NCOA4, CCN4, SPECC1, MLLT3, KAT6A, VAV1, MLLT1, PIM3, AKT2, MLLT10, FRK, BCAS4, MFHAS1, TPM3, ING4, RNF213, WWTR1, DEK, KCTD6, WWOX, POU2AF1, MLLT6, SSX2,
PTTG1, CDT1, RRAS2, FGF5, URI1, ZFYVE19, GFI1B, AKAP13, LETMD1, HMGA2, STIL, DNAJC27, ELF4, MAFB, DDIT3, PIM1, FOXO1, SUFU, OLIG2, NPRL2, ARHGEF5, CREB3L2, FGF4, NFKB2, ZBTB7C,
RAB8A, KCTD21, GPS2, SIRT4, LIN9, FAM3C, PIM2, PAX5, MCF2, TP73, SALL4, FYN, CTCF, CCDC6, TBC1D3, DAB2IP, MAS1, HIC1, YES1, NEURL1, AGR2, AFF1, TCL1A, NTRK1, BRCC3,
AFDN, AFF4, PRKCA, ZMYND11, KDSR, GSDME, LHX4, PNN, NDRG2, PRC1, AMBRA1, NKX3-1, PYCARD, BAX, PDGFRB, MYC, XAF1, RASSF5, ARHGEF12, HIF3A, TFPT, HCK, PRCC, SET, FES,
PARK7, MCC, BRMS1, CBL, WDR11, ENTPD5, SACK1A, KIF20B, LYL1, TLX1, GLI1, CARS1, LGR6, EPS15, PHB1, DDX6, SH3GL1, ZNF521, SKI, CSF1R, TFE3, CYLD, FOXO4, MECOM, MCF2L,
ETV6, USP6, ELL, BCAS3, CHD5, MYB, BCL2, NR4A3, AKIP1, STYK1, FGF3, NET1, CRK, TSC2, HLF, BRD7, IL2, FYRD1, CSNK2A3, USP4, TOP1, SS18, ZMYND8, NSD3, PTTG2,
ETS1, BCL6, FRAT1, CAVIN3, NF2, MSH2, PTCH1, FGR, DAB2, RECK, ARHGAP26, PRKCI, TAF15, CCAR2, NSD2, AURKA, KCTD11, CCNL1, FGF6, TCF3, ECT2, ZNF320, BCL9, NUP214, SUZ12,
BCL3, TNFRSF17, BCL10, FCGR2B, C10orf90, ASPSCR1, MOS, LCK, ING1, BMI1, CMC4

Genes annotated directly: confidence 5, MedlinePlus (146):
AADAC, AAMP, AANAT, AARS1, ABCA3, ABCB7, AMER1, AR, ARID1A, ASIP, ATM, BAP1, BARD1, BRIP1, CALR, CASP8, CCNE1, CD82, CDH1, CDK10, CDK4, CDK6, CDKN1A, COL1A1, CREBBP,
CTLA4, CTNNA1, CTNNB1, CXCR4, CYP19A1, DDR2, DGCR8, DLEC1, DROSHA, EGF, EHBP1, ELF3, EP300, ERBB2, ERBB3, ETV4, EZH2, FAT1, FCRL4, FEV, FGFR3, FGFR4, FIP1L1, GNMT, H19,
HERC2, HNF1B, HOXB13, IDH1, IDH2, IGF2, IRF4, ITGA6, KDM6A, KEAP1, KIF1B, KITLG, KLF6, KMT2B, KMT2C, KMT2D, LAMA2, LIG4, LRP2, LSP1, MAD1L1, MAP2K1, MAP3K1, MC1R, MED12,
MITF, MPL, MRE11, MSMB, MSR1, MTAP, MX2, MYD88, MYH7B, NBN, NDC80, NOTCH1, NRG1, NUMA1, OCA2, OPCML, ORAI1, PCDHA13, PCNT, PEG3, PHOX2B, PIGU, PLA2G6, PLXNB1, POT1,
POU6F2, PPP2R1B, PRKN, PTPN3, PWWP3A, RAC1, RAD50, RAD51, RAD51C, RAD51D, RADIL, RB1, REST, RHOB, RIT1, RNASEL, RNF43, ROBO2, SDHA, SDHB, SDHC, SDHD, SLC2A4, SLC45A2, SMAD4,
SMARCA4, SPTAN1, SRD5A2, STAG2, STAT3, STAT5B, STIM1, STK11, TBXT, TERT, TGFBR1, THPO, TMEM127, TOX3, TPCN2, TYR, TYRP1, WRN, XRCC2, XRCC3, ZFHX3

Genes annotated directly: confidence 5, MedlinePlus | confidence 4, UniProtKB-KW (63):
- ABL1 (ABL proto-oncogene 1, non-receptor tyrosine kinase)
- AKT1 (AKT serine/threonine kinase 1)
- ALK (ALK receptor tyrosine kinase)
- APC (APC regulator of Wnt signaling pathway)
- ARAF (A-Raf proto-oncogene, serine/threonine kinase)
- BCR (BCR activator of RhoGEF and GTPase)
- BRAF (B-Raf proto-oncogene, serine/threonine kinase)
- BRCA1 (BRCA1 DNA repair associated)
- BRCA2 (BRCA2 DNA repair associated)
- CBFB (core-binding factor subunit beta)
- CCND1 (cyclin D1)
- CDC73 (cell division cycle 73)
- CDKN2A (cyclin dependent kinase inhibitor 2A)
- CHEK2 (checkpoint kinase 2)
- EGFR (epidermal growth factor receptor)
- ELAC2 (elaC ribonuclease Z 2)
- EPHB2 (EPH receptor B2)
- ERG (ETS transcription factor ERG)
- ETV1 (ETS variant transcription factor 1)
- EWSR1 (EWS RNA binding protein 1)
- FGFR2 (fibroblast growth factor receptor 2)
- FLI1 (Fli-1 proto-oncogene, ETS transcription factor)
- FLT3 (fms related receptor tyrosine kinase 3)
- FUS (FUS DNA/RNA binding protein)
- GNAS (GNAS complex locus)
- HRAS (HRas proto-oncogene, GTPase)
- IRF1 (interferon regulatory factor 1)
- JAK2 (Janus kinase 2)
- KIT (KIT proto-oncogene, receptor tyrosine kinase)
- KMT2A (lysine methyltransferase 2A)
- KRAS (KRas proto-oncogene, GTPase)
- LMO1 (LIM domain only 1)
- MAF (MAF bZIP transcription factor)
- MAP3K8 (mitogen-activated protein kinase kinase kinase 8)
- MDM2 (MDM2 proto-oncogene)
- MET (MET proto-oncogene, receptor tyrosine kinase)
- MXI1 (MAX interactor 1, dimerization protein)
- MYCN (MYCN proto-oncogene, bHLH transcription factor)
- MYH11 (myosin heavy chain 11)
- NF1 (neurofibromin 1)
- NPM1 (nucleophosmin 1)
- NRAS (NRAS proto-oncogene, GTPase)
- PALB2 (partner and localizer of BRCA2)
- PBRM1 (polybromo 1)
- PDGFB (platelet derived growth factor subunit B)
- PDGFRA (platelet derived growth factor receptor alpha)
- PIK3CA (phosphatidylinositol-4,5-bisphosphate 3-kinase catalytic subunit alpha)
- PML (PML nuclear body scaffold)
- PTEN (phosphatase and tensin homolog)
- RAF1 (Raf-1 proto-oncogene, serine/threonine kinase)
- RARA (retinoic acid receptor alpha)
- RASSF1 (Ras association domain family member 1)
- RET (ret proto-oncogene)
- ROS1 (ROS proto-oncogene 1, receptor tyrosine kinase)
- RUNX1 (RUNX family transcription factor 1)
- RUNX1T1 (RUNX1 partner transcriptional co-repressor 1)
- SMARCB1 (SWI/SNF related BAF chromatin remodeling complex subunit B1)
- TET2 (tet methylcytosine dioxygenase 2)
- TP53 (tumor protein p53)
- TSC1 (TSC complex subunit 1)
- VHL (von Hippel-Lindau tumor suppressor)
- WT1 (WT1 transcription factor)
- ZBTB16 (zinc finger and BTB domain containing 16)

Genes annotated directly: confidence 4, AmyCo (10):
APOA4, CHGB, APCS, SAA1, PRL, APOE, CALCA, SAA2, ODAM, CALCB

Term: ICD10:D48
